12935928-Table2
Homo sapiens, Harmonizome dataset GeneSigDB Published Gene Signatures

Study: PMID:12935928
Link: http://genesigdb.org/genesigdb/signaturedetail.jsp?signatureId=12935928-Table2
Set type: PubMedID
Association: gene-PubMedID associations by PubMedID of publication reporting gene signature
Measurement: association by data aggregation

Genes (16):
CCNG2, CD34, CDC7, CTSC, ETV3, H1-0, IGF2, KIF20B, MSH2, MUTYH, NAP1L1, POLA1, PTPRG, RAN, STMN1, TPR
